CAPRIN2
Homo sapiens, Harmonizome dataset Pathway Commons Protein-Protein Interactions

caprin family member 2. The protein encoded by this gene may be involved in the transitioning of erythroblasts from a highly proliferative state to a terminal phase of differentiation. High level expression of the encoded protein can lead to apoptosis. Several transcript variants encoding different isoforms have been found for this gene. [provided by RefSeq, Jul 2011] (NCBI Entrez Gene Database, 65981)

Link: http://www.ncbi.nlm.nih.gov/gene/65981
Set type: interacting protein
Association: protein-protein associations from low-throughput or high-throughput protein-protein interaction data
Measurement: association by data aggregation

Genes (3):
LRP5, LRP6, COPS6
